Organism: Arabidopsis thaliana
Source: Gene Ontology annotations
Aspect: cellular component
Evidence codes: IBA biological aspect of ancestor

Genes annotated directly (1):
- AT1G32410: part of, IBA

GO term: Vps55/Vps68 complex
A membrane-associated protein complex that is required for a late stage of endosomal transport. In budding yeast, this complex consists of Vps55p and Vps68p proteins.
Identifier: GO:0034424
Parent terms: is a membrane protein complex; part of endosome membrane
